Organism: Homo sapiens
Source: ChEA3 tissue library, adipose
Content: genes co-expressed with the factor in samples of this tissue

Co-expressed genes (300):
GPATCH8, PRDM2, NCBP3, KAT6B, NCOA1, MARF1, CDC42BPA, PEAK1, PHACTR4, NHSL2, KANSL3, FAM120B, KMT2A, TJP1, UBN2, CCDC149, YLPM1, GOLGB1, NUP214, WNK1, SMARCA2, SPEN, LATS1, ZNF587, GOLGA8R,
BICRAL, SIN3A, EP300, CFLAR, NR2C2, NSD3, BPTF, KDM3B, ZNF621, APBB2, SETD5, MLLT10, ATF7, ZSCAN30, STARD9, MPHOSPH8, POGZ, KMT2E, ARHGAP21, AFF1, TFDP2, RBM28, ERC1, SHROOM4, ABI2,
NPIPB4, RUNX1T1, BOD1L1, DOCK1, PTPN21, SPEF2, TCEANC2, GARRE1, GABPB2, ZFC3H1, TPR, ASXL2, SH3D19, NCOA6, RBMS2, ARHGEF10, MAML2, TRMT10B, TEAD1, GAB1, GIT2, ITSN1, MRTFB, ANKHD1-EIF4EBP3, KLF3,
NCOA7, SEC24B, ZNF142, NIPBL, SCAND2P, SYNRG, ZNF677, WDFY2, ZNF366, PPP1R12B, BAZ2A, DIP2A, GOSR1, MED14, SRRM2, TNRC6A, PHF21A, CREBBP, PCDHB13, ABCC9, PDE3A, NHS, WIPF2, PHF8, ARHGEF9,
GTF2IP20, AGO3, CBFA2T2, FOXN3, PCM1, ZHX2, GATAD2B, PLEKHM3, NSRP1, MED13L, KANSL1, KIAA1671, IGSF10, ARHGAP26, TUT4, SP1, ODF2L, MAML3, L3MBTL1, EP400P1, DAAM2, KLHL3, PARD3B, ARNT, MPDZ,
SRRM1, FIGN, EPB41L2, CLASP1, UTRN, MAGI1, DYNC2I1, KDM2A, MDM4, MTCL2, HECTD4, EFHC1, TCF7L2, CDK5RAP2, CLIP1, ZNF470, RP11-274B21.1, NBPF9, ZNF667, PRR3, MPV17L, ASH1L, SASH1, NRDE2, PER3,
SSBP2, HYPK, EPB41L4A, KIF16B, ZNF7, GON4L, CHD6, CNOT4, MDC1, CREB3L2, TAF1, ABCA8, SPDYE16, CAPS2, SOX5, RBSN, ZEB1, ALPK1, USF3, ZNF445, RBM25, ZNF280D, ANKRD36B, TMC7, FYCO1,
ZNF347, ZFP14, SYNJ1, CTNND1, ZNF519, FAM241A, WHAMMP3, FOXJ3, GTF2I, ZNF585B, ZNF264, GAB2, BAZ2B, TRIM66, NKTR, GTF2IP12, SECISBP2, RSF1, CEP112, GGA2, PTPRM, ZNF704, ZNF592, SBF2, CACHD1,
HIF1AN, AKAP11, KAT6A, STAG3, PLAGL1, ZNF431, SNRNP200, NFAT5, FAM193A, ZNF549, ICE1, GIGYF2, ZNF41, FBXL7, ZKSCAN8, CYB5R5, DGKE, DIAPH2, VPS13B, SACK1F, PHF3, TRPV1, ZFHX4, GOLGA4, DCAF5,
SRCAP, DMD, VPS39, EEF2K, SMARCC2, STARD13, PROSER1, LARP1, PKP4, FBXL20, CSPG4P12, CYP4V2, C2CD2, UBAP1L, ELK4, ZSCAN25, PRRC2C, MYO5C, SLIT3, NOL4L, KIF13A, PTPRB, HIP1, DDX17, GFOD2,
DOCK9, PIAS1, ZNF789, ZNF160, SLC12A6, QSER1, DNHD1, BRD10, USP13, TACC1, CCDC30, GALR1, AP000347.2, PLEKHA5, UACA, ERICH1, NBPF19, IL17RD, PTPN3, RBBP6, SEPTIN7P2, TMOD2, ZNF33A, OGA, GPRASP1,
PPIP5K2, MYO18A, MAP4, CEP95, KMT2C, ZC3H13, TTC34, C1orf21, PCDHGB7, CH17-472G23.4, CASP10, ZNF507, ITSN2, FLT1, FBXW12, C2CD3, ESYT2, ZNF827, OTUD4, ATF7IP, MYCBP2, SHPRH, THSD7A, RNF214, KRIT1

Transcription factor: ZNF532 (zinc finger protein 532)
